microRNA set: FRRS1L
Species: Homo sapiens
Database: miEAA, miRTarBase mature

microRNAs (6):
hsa-miR-1283, hsa-miR-329-5p, hsa-miR-4423-3p, hsa-miR-500a-5p, hsa-miR-501-5p, hsa-miR-665
